Organism: Rattus norvegicus
Source: miEAA, miRTarBase mature

microRNAs (2):
rno-miR-29a-3p, rno-miR-676

microRNA set: Bcl2l2
